Gene set: RT4
Species: Homo sapiens
Database: Enrichr library ARCHS4 Cell-lines
Set type: genes most highly and specifically expressed in a cell line or tissue across uniformly processed public RNA-seq samples
Resource: http://amp.pharm.mssm.edu/archs4

Genes (2393):
A2ML1, A4GALT, AADAC, AADACP1, ABAT, ABCA10, ABCA12, ABCA13, ABCA4, ABCA6, ABCA9, ABCB11, ABCC3, ABCC5, ABCC6P2, ABCG1, ABHD17C, ABLIM3, ABO, ABRACL, ABTB3, ACADL, ACADS, ACE2, ACER2,
ACER3, ACKR3, ACKR4, ACOT1, ACOT11, ACOT4, ACOX1, ACOXL, ACSF2, ACSL1, ACSL3, ACSL5, ACSM1, ACSM6, ACY3, ADAD2, ADAM12, ADAM23, ADAM28, ADAM7, ADAMTS1, ADAMTS19, ADAP1, ADCY1, ADCY6,
ADGRB2, ADGRE1, ADGRF1, ADGRF4, ADGRF5, ADGRG1, ADGRG7, ADH1A, ADH7, ADIRF, ADM, ADRA2B, ADRB1, ADRB2, AFM, AGGF1P8, AGR2, AHR, AIFM3, AIM2, AIPL1, AJUBA, AKAP14, AKAP7, AKR1B1,
AKR1B10, AKR1C1, AKR1C2, AKR1C3, AKR1C6P, AKR1E2, ALDH1A3, ALDH1L1, ALDH3A1, ALDH3B2, ALDH4A1, ALDH7A1, ALG1L1P, ALG1L8P, ALKAL1, ALOX12B, ALOX5, ALOXE3, ALS2CL, AMACR, AMD1P1, AMIGO2, AMMECR1LP1, AMPD3, AMTN,
AMY1A, AMY1B, ANGPT4, ANK3, ANKDD1A, ANKK1, ANKRD19P, ANKRD2, ANKRD20A10P, ANKRD22, ANKRD34C, ANKRD35, ANKRD6, ANKRD65, ANO2, ANO6, ANO9, ANOS2P, ANXA10, ANXA4, ANXA8, ANXA8L1, ANXA9, AP1B1, AP1G2,
AP1M2, AP3B2, APBA1, APOBEC3F, APOBEC3G, APOBEC3H, APOBR, APOD, APOL1, APOL2, APOL3, APOL4, APOL6, AQP3, ARAP1, ARAP2, ARAP3, ARB2BP, ARG2, ARHGAP23, ARHGAP25, ARHGAP27, ARHGAP32, ARHGAP40, ARHGAP42,
ARHGAP6, ARHGDIB, ARHGEF10L, ARHGEF18, ARHGEF28, ARHGEF34P, ARHGEF35, ARHGEF40, ARHGEF5, ARHGEF6, ARL14, ARL15, ARL4AP2, ARL4C, ARL4D, ARNT2, ARPC2, ARSA, ARSD, ARSDP1, ARSF, ARSH, ARSLP1, ASAH1, ASB2,
ASB9, ASCC2, ASCL2, ASCL4, ASIC5, ASNSP3, ASTL, ATG9B, ATOH8, ATP10D, ATP1A4, ATP2C2, ATP5F1AP8, ATP5MC1P6, ATP5PBP5, ATP6V0A4, ATP8B1, AVPR1B, AWAT2, AXDND1, B2M, B3GALNT1, B3GNT3, B3GNT8, B3GNT9,
B4GALNT3, BAALC, BANK1, BASP1, BATF, BBOX1, BCAR3, BCAS1, BCAT2, BCHE, BCL11B, BCL2, BCL2L14, BCO1, BDKRB1, BDKRB2, BEND5, BHLHE41, BICDL1, BICDL2, BID, BLCAP, BLNK, BMAL2, BMP2,
BMP3, BMS1P3, BMX, BNIP3P33, BNIP3P5, BPGM, BPIFA2, BPIFB4, BPIFB5P, BRINP1, BRWD1P2, BRWD1P3, BSPRY, BTBD10, BTBD16, BTBD17, BTC, BTG2, BTG4, BTNL10P, BTNL2, BTNL3, BTNL8, BUD13P1, C1DP1,
C1DP5, C1orf116, C1QL3, C1QTNF1, C1QTNF6, C1RL, C2CD4A, C2CD4D, C3, C9, CA10, CA12, CA15P1, CA9, CAB39L, CAB39P1, CABYR, CACNG4, CALML3, CALML6, CAMK1D, CAMK2N1, CAPN1, CAPN11, CAPN13,
CAPN14, CAPN5, CAPN8, CAPNS2, CARD11, CARD16, CARD17P, CARD6, CASK, CASP1, CASP14, CASP1P2, CASP4, CASQ1, CASTOR1, CAT, CBLC, CBR3, CBX3P4, CBY2, CCDC160, CCDC185, CCDC187, CCDC197, CCDC60,
CCDC89, CCER2, CCL15-CCL14, CCL17, CCL20, CCN4, CCN6, CCND2, CCNG2, CCNJL, CCR1, CCR3, CCR5, CCR7, CCRL2, CCSER1, CCT7P1, CD177, CD177P1, CD200R1, CD24, CD27, CD36, CD40, CD44,
CD46, CD63, CD69, CD74, CD82, CD86, CD9, CD96, CDC42BPG, CDC42EP5, CDC50B, CDCP1, CDH1, CDH13, CDH23, CDH26, CDH3, CDH8, CDK18, CDK2AP2P2, CDK3, CDKL2, CDKN1A, CDS1, CEACAM1,
CEACAM6, CEACAM7, CEBPA, CEBPD, CECR2, CEL, CENPUP2, CERS3, CFAP144, CFAP47, CFAP57, CFH, CGB5, CGB7, CGN, CHAD, CHADL, CHIAP3, CHKB-CPT1B, CHODL, CHRM3, CHRNA7, CHST2, CHST8, CIITA,
CIMAP2, CIMAP3, CITED4, CLCA2, CLCA3P, CLCA4, CLDN1, CLDN16, CLDN23, CLDN34, CLDN4, CLDN7, CLDN8, CLEC12A, CLEC2B, CLEC4GP1, CLEC4M, CLEC7A, CLIC5, CLIC6, CLIP4, CLLU1-AS1, CLPSL1, CLTRN, CLXN,
CMTM6, CMTM7, CMTM8, CMYA5, CNBD1, CNDP2, CNGA1, CNGB3, CNKSR1, CNN2P1, CNOT12, CNOT6LP1, CNTN5, CNTNAP3P1, CNTNAP3P2, CNTNAP3P5, COBLL1, COL17A1, COL22A1, COL4A5, COL4A6, COL5A2, COL9A2, COMT, CORO1B,
CORO2A, COX6CP2, COX7A2P1, CP, CPA5, CPHL1P, CPNE4, CPT1B, CPXCR1, CPZ, CRACDL, CRB3, CRCT1, CREG1, CRH, CRHR1, CRISP2, CRISP3, CROT, CRTAC1, CRYBG2, CRYGN, CSNK2A3, CST1, CST2,
CST3, CST4, CST5, CST9, CSTA, CSTB, CT62, CTAGE15, CTAGE4, CTAGE8, CTBP2P4, CTBP2P6, CTNNA1P1, CTNND1, CTSD, CTSE, CTSH, CTSO, CTSS, CTTN, CTXN3, CUX2, CXADR, CXADRP1, CXADRP2,
CXCL1, CXCL10, CXCL11, CXCL17, CXCL6, CXCL8, CXCR2, CYB561A3, CYB5A, CYB5R2, CYCSP19, CYCSP52, CYFIP1, CYP2AB1P, CYP2AC1P, CYP2C18, CYP2C19, CYP2C9, CYP2D8P, CYP2J2, CYP2S1, CYP2U1, CYP3A4, CYP3A7, CYP4B1,
CYP4F10P, CYP4F11, CYP4F12, CYP4F2, CYP4F22, CYP4F23P, CYP4F24P, CYP4F29P, CYP4F3, CYP4F32P, CYP4F35P, CYP4F8, CYP4X1, CYP4Z1, CYP4Z2P, CYRIA, CYSTM1, DACH2, DAPL1, DAPP1, DBI, DDIT4, DDO, DDR1, DDX11L10,
DDX3Y, DDX55P1, DEF6, DEFB1, DEFB109B, DEFB109D, DENND1C, DENND2B, DENND2D, DEPTOR, DGAT2, DGKA, DGKZP1, DHRS2, DHRS9, DHRSX, DHX15, DHX58, DIRAS2, DISP3, DKK4, DLL1, DLX3, DLX5, DLX6,
DMKN, DMRT2, DMRTC2, DNAH2, DNAI2, DNAJA4, DNAJB13, DNAJB3P, DND1, DND1P1, DOCK9, DOK7, DPP10, DPRX, DPRXP4, DQX1, DRAM1, DRC11, DRD1, DRD2, DRD5, DSG3, DSG4, DST, DTHD1,
DTX2, DTX4, DUOX1, DUOX2, DUOXA1, DUOXA2, DUSP2, DUSP5, DUSP6, DUSP7, DUX4L27, DUX4L50, DUX4L9, DYNC1I1, DYNLL1P1, DYNLRB2, E2F1, EBAG9P1, EBF4, EBI3, ECEL1P1, EDAR, EDARADD, EDNRA, EEF1DP3,
EEPD1, EFHD2, EFNB1, EFS, EGFEM1P, EGFL6, EGFR, EGLN3, EHD3, EHD4, EHF, EI24, EIF1AY, EIF4G2, ELF3, ELF5, ELOCP21, ELOVL7, EMB, ENDOD1, ENO1P1, ENPP7P1, ENTPD3, ENTPD7, ENTREP1,
EPAS1, EPHA1, EPHB3, EPHB6, EPHX3, EPHX4, EPN3, EPS8, EPS8L1, EPS8L2, EPSTI1, EQTN, ERAP1, ERAP2, ERBB3, ERICH5, ERLN, ERMP1, ERO1A, ERP27, ERVV-1, ERVV-2, ESRP1, ESRP2, ETDB,
ETFA, ETS1, ETS2, ETV6, ETV7, EVC2, EVPL, EVPLL, EVX1, EXPH5, F2RL1, FA2H, FAABTP, FAAH2, FABP4, FABP5, FABP5P7, FABP6, FADS2B, FADS6, FAHD2P1, FAM106C, FAM110A, FAM110C, FAM111A,
FAM13A, FAM13C, FAM149A, FAM151A, FAM162A, FAM171B, FAM174B, FAM181B, FAM25A, FAM25BP, FAM25C, FAM32BP, FAM3B, FAM3C, FAM3C2P, FAM3D, FAM86MP, FAM90A25P, FAT2, FBLN1, FBP1, FBP2, FBXO27, FBXW10B, FCGBP,
FCGR3B, FCRLA, FCRLB, FDFT1, FDPSP7, FER1L4, FER1L6, FERMT1, FEZ1, FGD2, FGD3, FGFBP1, FGFR2, FGFR3, FGL2, FGR, FHDC1, FHIP1A, FHOD3, FJX1, FLOT2, FLRT3, FMO9P, FOLR3, FOSL2,
FOXA1, FOXF2, FOXL2, FOXN1, FOXQ1, FPR3, FRAS1, FRG1KP, FRMD6, FRMPD2, FRMPD4, FRRS1, FRY, FSIP1, FSTL4, FTH1, FTH1P20, FTLP14, FTLP15, FUCA1, FUCA1P1, FUT3, FUT9, FXYD2, FXYD3,
FYB1, FZD10, G0S2, GADD45G, GALE, GALNT14, GALNT18, GALNT3, GALNT5, GAPDHP52, GAREM1, GARIN1A, GAS2, GASK1B, GATA3, GATM, GBP1, GBP2, GBP3, GBP4, GBP7, GCLC, GCLM, GCNT4, GCOM1,
GCSAM, GDA, GDF15, GDF7, GDPD2, GGT1, GGT2P, GGT3P, GGT6, GGT8P, GGTLC1, GGTLC3, GGTLC5P, GHR, GIMAP2, GIMAP8, GIPC1, GJA1, GJB2, GJB3, GJB4, GJB5, GJB6, GJB7, GJD3,
GLRA4, GLS2, GLTP, GLULP5, GM2A, GMCL2, GMFG, GMIP, GNA14, GNA15, GNAI1, GNPDA1, GOLGA2P8, GOLGA8O, GOLT1A, GPAA1P1, GPC1, GPNMB, GPR137B, GPR142, GPR143, GPR143YP, GPR150, GPR160, GPR21,
GPR27, GPR39, GPR78, GPR84, GPR87, GPRC5B, GPRC5C, GPRC5D, GPRIN2, GPX2, GRAMD2B, GRHL1, GRHL2, GRHL3, GRIP1, GRN, GSAP, GSDMC, GSDMD, GSDME, GSPT2, GSR, GSTK1, GSTM3, GSTP1,
GSTT2, GTF2IP1, GUCY1A1, GUCY1B2, GUCY2C, GUCY2EP, GYG2P1, GYS2, H2AJ, HABP2, HADH, HAS3, HAUS1P2, HAVCR1, HBEGF, HCAR1, HCAR2, HCAR3, HCG4, HCG4B, HCG4P11, HCG4P7, HCG9P5, HCLS1, HDAC9,
HDX, HEBP1, HERC2P10, HERC2P11, HERC6, HIBCH, HID1, HIF1A, HIGD1C, HILPDA, HLA-A, HLA-B, HLA-DMA, HLA-DMB, HLA-DPA1, HLA-DQB1, HLA-DQB2, HLA-DRA, HLA-DRB1, HLA-DRB3, HLA-DRB4, HLA-E, HLA-K, HLA-Z, HMGB3P10,
HMGB3P20, HMGB3P27, HMGB3P8, HMGCR, HMGCS2, HMGN2P23, HNF1B, HNMT, HNRNPA1P27, HNRNPA1P33, HNRNPA1P73, HOMER3, HOMEZ, HOOK2, HOXA1, HOXA11, HOXA13, HOXA6, HOXA7, HOXB1, HOXD1, HOXD3, HOXD4, HOXD8, HOXD9,
HPGD, HPGDS, HS3ST1, HS3ST6, HS6ST1P1, HS6ST2, HS6ST3, HSD11B2, HSD17B12, HSD17B14, HSD17B2, HSD17B4, HSD3B1, HSFX1, HSFY3P, HSH2D, HSPB8, HSPD1P6, HTR2C, HTR3E, HTR5BP, HTR7, HTRA3, HYAL4, IBSP,
ICA1, ICAM2, ICOSLG, ID1, ID4, IDH1, IDO1, IDUA, IFI16, IFI27L2, IFI44, IFIT3, IFITM10, IFNGR1, IFNL3P1, IFNLR1, IGFBP2, IGFBP3, IGFBP4, IGFL1, IGFL1P1, IGHV3-74, IGHV5-78, IGLVIVOR22-2, IGSF22,
IGSF3, IGSF9, IHH, IKBKE, IKBKGP1, IKZF2, IL13RA2, IL17RE, IL18, IL1A, IL1B, IL1R2, IL1RAPL2, IL1RN, IL20RA, IL22RA1, IL23A, IL33, IL36B, IL36G, IL36R, IL36RN, IL37, IL38, IL4I1,
IL4R, IL6R, IL7, IL9R, IL9RP3, ILDR1, INA, INAVA, INKA1, INPP1, INPP4B, INPP5D, IPCEF1, IPO5P1, IQANK1, IQGAP1, IQSEC3, IRAG2, IRAK2, IRAK3, IRF5, IRF6, IRF9, IRS1, IRS4,
ISCA1P4, ISM2, ITGA2, ITGA3, ITGA6, ITGAM, ITGAV, ITGB4, ITGB6, ITLN1, ITLN2, ITM2B, ITPKC, ITPRID1, ITPRIPL2, IVL, IZUMO1R, JAG1, JMJD7, JMJD7-PLA2G4B, JPH4, JUNB, JUP, KCND2, KCNE4,
KCNG1, KCNH4, KCNJ15, KCNK13, KCNK7, KCNMB4, KCNN4, KCNQ1, KCNS1, KCNS3, KCTD11, KCTD14, KDF1, KDM5D, KEL, KIAA0040, KIAA0319, KIAA1217, KIAA1549L, KIF13A, KIF28P, KISS1, KIT, KIZ, KL,
KLC3, KLF2P1, KLF5, KLF8, KLHDC7A, KLHDC7B, KLHL29, KLHL2P1, KLHL3, KLRC4-KLRK1, KLRF1, KLRG2, KLRK1, KMO, KMT5AP1, KPNA7, KPRP, KREMEN1, KRT1, KRT13, KRT15, KRT16, KRT16P1, KRT16P2, KRT17,
KRT17P1, KRT17P2, KRT17P4, KRT18P1, KRT18P3, KRT18P41, KRT19, KRT2, KRT20, KRT23, KRT33A, KRT33B, KRT36, KRT37, KRT40, KRT42P, KRT5, KRT7, KRT71, KRT74, KRT75, KRT77, KRT78, KRT79, KRT87P,
KRT8P38, KRT8P43, KRTAP4-1, KRTAP5-10, KRTAP5-3, KRTAP5-5, KRTAP5-7, KRTAP5-8, KRTAP5-9, KRTAP9-12P, KYNU, L3MBTL4, LACC1, LACTB, LAD1, LAMB3, LAMB4, LAMC2, LAMP3, LARGE1, LCE1B, LCE1C, LCE1E, LCN2, LCP1,
LDAF1, LDC1P, LDHAP4, LGALS3BP, LGALS9, LHFPL1, LHFPL6, LHX5, LIF, LIMA1, LIMCH1, LIMK2, LIMS4, LIN7A, LIPJ, LIPK, LIPM, LMNTD1, LONRF1, LONRF2P1, LPA, LPAR1, LPAR2, LPAR3, LPAR5,
LPCAT3, LPCAT4, LPIN3, LPXN, LRATD1, LRFN2, LRP10, LRRC1, LRRC31, LRRC43, LRRC55, LRRC75B, LRRFIP1, LRRIQ4, LSR, LTB, LTBR, LTC4S, LTF, LTO1P1, LUZP2, LY6D, LY6H, LY75, LY75-CD302,
LYARP1, LYNX1, LYPD3, LYPD6, LYPD6B, LYST, M1AP, M6PR, MAB21L4, MACROD2, MAF, MAGEA11, MAGEA7P, MAGEA9, MAGEA9B, MAL, MAL2, MAML2, MANSC1, MANSC4, MAOA, MAP10, MAP1LC3BP1, MAP3K5, MAP3K8,
MAP6, MAPK10, MAPK13, MAPKBP1, MARK1, MARK2P11, MARVELD3, MAST4, MB, MBP, MC4R, MCC, MCCC1, MCF2L, MCHR2, MCTP1, MCTP2, MDFI, MDGA1, MDM2, ME3, MEAK7, MECOM, MEGF6, MEIS3P1,
MEIS3P2, MEMO1P1, MERTK, MFAP3L, MFSD2A, MFSD6, MGAT1, MGP, MGST1, MICAL2, MICALL1, MICALL2, MID1, MKNK2, MKRN2OS, MLF2, MLPH, MME, MMEL1, MMP1, MMP10, MMP12, MMP13, MMP14, MMP19,
MMP2, MMP28, MMP7, MMRN2, MOB3C, MPPED2, MPZL2, MR1, MRGPRX3, MRGPRX4, MROH1, MROH2A, MROH3P, MRPL45P1, MS4A8, MSGN1, MSMB, MST1R, MSX2, MTAPP2, MTCO3P23, MTCYBP23, MTND4P19, MTND4P20, MTND5P32,
MTNR1B, MUC15, MUC2, MUC20, MUC20P1, MVP, MX1, MYBPC1, MYCL, MYCN, MYCT1, MYH14, MYL12BP2, MYLIP, MYO3B, MYOF, MYOM2, MYZAP, NADSYN1, NAGK, NAMPT, NANOGP7, NANOS3, NAT2, NCAPD2P1,
NCF2, NCF4, NCK1, NCKAP5, NDP, NDRG1, NDRG2, NDRG4, NDUFB4P11, NDUFS5P2, NEB, NECTIN1, NECTIN4, NELL1, NETO1, NEURL3, NEUROD4, NF1P1, NF1P2, NF1P9, NFE2L2, NFKBIA, NFKBIZ, NGB, NGFR,
NHLH2, NHLRC1, NHS, NHSL2, NHSL3, NIFKP3, NIP7P2, NIPAL1, NIPAL2, NIPAL4, NKAIN2, NKX1-2, NKX2-8, NLGN4X, NLGN4Y, NLRP1, NLRP13, NLRP3P1, NLRP7, NMD3, NMNAT2, NMUR2, NNAT, NOD2, NOTCH1,
NOTCH3, NOX1, NOXA1, NPAS2, NPBWR1, NPC2, NPEPL1, NPL, NPM1P25, NPTXR, NR0B1, NR1H3, NRADDP, NRG1, NRG2, NRXN3, NSG1, NSUN7, NT5C1B, NT5CP1, NT5CP2, NT5E, NTF4, NTRK2, NUAK1,
NUDT14, NUDT22, NWD2, NYAP2, NYNRIN, OAS1, OAS2, OAS3, OCIAD2, ODF4, OLFM4, OLFML2A, OLR1, OMP, OPTN, OR10A3, OR10A6, OR10AB1P, OR10H1, OR10V2P, OR11H4, OR11H7, OR11K1P, OR13A1, OR1B1,
OR1H1P, OR1J1, OR1J2, OR1J4, OR1L4, OR1L6, OR1L8, OR1N1, OR1N2, OR1Q1, OR2A1, OR2A13P, OR2A20P, OR2A7, OR2AG2, OR2I1, OR2J3, OR4N2, OR51J1, OR51M1, OR51Q1, OR5B21, OR5BK1P, OR5E1P, OR5P2,
OR6R2P, OR7E100P, OR7E108P, OR7E10P, OR7E110P, OR7E115P, OR7E116P, OR7E117P, OR7E121P, OR7E125P, OR7E136P, OR7E14P, OR7E154P, OR7E157P, OR7E158P, OR7E15P, OR7E161P, OR7E22P, OR7E2P, OR7E39P, OR7E4P, OR7E62P, OR7E7P, OR7E87P, OR7E91P,
OR7E96P, OR8R1P, OTOF, OVCH2, OVOL1, OVOL2, OXER1, OXGR1, P2RX6, P2RY2, P3H2, PACRG, PADI1, PADI3, PAK1, PAK5, PAK6, PAMR1, PAOX, PAPLN, PAPPA2, PAQR7, PARD6G, PARM1, PARP10,
PARP3, PBX4, PCDH1, PCDH17, PCDH7, PCDHA11, PCDHA12, PCDHAC1, PCDHB11, PCDHB12, PCDHB14, PCDHGB5, PCDHGC3, PCMTD1P3, PCP4L1, PDCD5P1, PDCL3P5, PDE10A, PDE8A, PDIA3P2, PDLIM1, PDPN, PDX1, PEPD, PERM1,
PERP, PEX11G, PFKL, PFN1P4, PGF, PGK2, PGLYRP1, PGLYRP2, PGLYRP3, PGLYRP4, PHACTR3, PHEX, PHGR1, PHLDA1, PHLDA3, PI3, PI4K2A, PIGR, PIGZ, PIK3C2B, PIK3IP1, PIK3R1, PIK3R3, PIP, PIR,
PITPNM1, PITX2, PIWIL1, PKD1L1, PKHD1, PKIA, PKP1, PKP3, PLA1A, PLA2G2A, PLA2G2F, PLA2G4A, PLA2G4B, PLA2G4D, PLA2G4F, PLA2R1, PLAAT4, PLAU, PLB1, PLBD1, PLCD3, PLCH2, PLCXD2, PLEK2, PLEKHA6,
PLEKHA7, PLEKHF1, PLEKHG1, PLEKHG3, PLEKHG6, PLEKHG7, PLEKHH1, PLEKHM1, PLEKHN1, PLIN1, PLIN4, PLPP1, PLPP3, PLPPR5, PLXDC2, PLXNA1, PLXNA2, PLXNB2, PLXNB3, PML, PNKD, PNLIPRP3, POF1B, POU2AF3, POU3F1,
POU5F1, PPARG, PPFIBP2, PPIAP28, PPIP5K1, PPL, PPM1AP1, PPP1R13L, PPP1R14D, PPP1R36, PPP1R37, PPP1R3B, PPP1R3C, PPP1R3G, PPP2R2B, PPP4R4, PRAMENP, PRB2, PRB3, PRCP, PRDM6, PRDX5, PRELID2P1, PRELID3BP6, PRICKLE2,
PRKAG3, PRKCH, PRKY, PRODH, PROM2, PRR13P5, PRR15, PRR5L, PRRG2, PRRG4, PRSS1, PRSS12, PRSS22, PRSS23, PRSS41, PRSS8, PRXL2A, PRYP3, PSCA, PSMC1P7, PSORS1C2, PSTPIP2, PTAFR, PTCHD3P2, PTCHD3P3,
PTGER4, PTGER4P2, PTGES, PTGES3P1, PTGR1, PTGS2, PTHLH, PTK6, PTPN13, PTPN20, PTPN20CP, PTPN6, PTPRE, PTPRM, PTPRO, PTPRQ, PTPRR, PTPRU, PTX3, PVRIG, PWWP2B, PWWP3B, PXN, PXT1, PXYLP1,
PYCARD, PYDC1, PYGL, PYROXD2, PZP2P, QPCT, QSOX1, RAB11FIP4, RAB15, RAB19, RAB25, RAB27B, RAB38, RAB43, RAB44, RAB5B, RAB7B, RAET1E, RAET1G, RAET1L, RALGAPA2, RAP1AP, RAP1B, RAPGEF3, RAPGEFL1,
RAPSN, RARRES2P2, RASA4DP, RASL11A, RASSF10, RASSF6, RBBP8NL, RBM47, RBMS1P1, RCN1, RDH13, REG4, RELB, RFX8, RGL3, RGS12, RGS2, RGS6, RHBDL2, RHBDL3, RHBG, RHCG, RHOBTB2, RHOD, RHOQP2,
RHOT1P1, RHOT1P2, RHOU, RHOV, RIIAD1, RIMBP2, RIMKLA, RIN1, RIPK3, RIPK4, RIPPLY2, RNASE1, RNASE6, RNASE7, RNASE8, RNASEH2CP1, RNF128, RNF144B, RNF149, RNF152, RNF186, RNF212B, RNLS, ROPN1B, RPL10P14,
RPL12P30, RPL12P9, RPL13AP25, RPL17P11, RPL21P54, RPL23AP29, RPL23AP90, RPL26P30, RPL29P19, RPL34P22, RPL36AP43, RPL37P1, RPL39P36, RPL39P40, RPL4P4, RPL7AP64, RPL7L1P11, RPL7P39, RPS10P18, RPS12P20, RPS12P26, RPS15AP36, RPS20P33, RPS24P1, RPS27P16,
RPS2P55, RPS4Y1, RPS9P1, RPSAP70, RPTN, RSAD2, RSPH1, RTN4R, RTP4, RUNX2, RXRA, RYK, S100A11, S100A12, S100A2, S100A3, S100A5, S100A6, S100A8, S100A9, S100P, S1PR4, S1PR5, SAA1, SAA2,
SAA2-SAA4, SACK1B, SACK1F, SAMD4A, SAMD5, SAMD9L, SAT1, SAT2, SATB1, SATL1, SBF2, SC5D, SCD, SCEL, SCGB1A1, SCML2P1, SCN4B, SCNN1A, SCNN1B, SCNN1G, SCPEP1, SCUBE2, SCX, SDC1, SDC2,
SDC4, SDCBP2, SDHDP6, SDK1, SDR42E1, SDR9C7, SEC14L4, SELENOO, SEMA3C, SEMA3E, SEMA3F, SEMA4A, SEMA4B, SEMA5A, SEMA6A, SEPTIN14P2, SERINC2, SERINC5, SERPINB13, SERPINB3, SERPINB5, SERPINB8, SERPINF1, SERTAD4BP, SESN3,
SESTD1, SFN, SFTA2, SGK2, SGPL1, SH2D3A, SH3BP1, SH3BP2, SH3GL2, SH3PXD2A, SH3TC1, SH3TC2, SHANK2, SHC3, SHH, SHISA4, SHROOM2, SHROOM2P1, SIDT1, SIRPB1, SIRPB2, SIRPD, SIRPG, SLAMF7, SLC10A2,
SLC10A6, SLC14A1, SLC15A1, SLC15A3, SLC15A5, SLC16A5, SLC16A8, SLC1A3, SLC1A7, SLC20A1, SLC22A13, SLC22A14, SLC22A23, SLC24A3, SLC25A15P3, SLC25A36P1, SLC25A47P1, SLC25A5P5, SLC26A2, SLC28A3, SLC2A1, SLC2A10, SLC2A6, SLC2A8, SLC2A9,
SLC35D3, SLC37A1, SLC37A2, SLC38A4, SLC39A2, SLC40A1, SLC44A2, SLC44A3, SLC44A4, SLC45A2, SLC47A2, SLC4A11, SLC4A3, SLC4A9, SLC52A1, SLC52A3, SLC5A12, SLC5A7, SLC60A1, SLC66A1LP, SLC67A2, SLC6A2, SLC6A21P, SLC6A7, SLC7A11,
SLC7A4, SLC7A8, SLC8B1, SLC9A1, SLC9A2, SLC9A9, SLC9C1, SLCO3A1, SLCO6A1, SLFN12, SLFN13, SLFN5, SLIT3, SLITRK6, SLPI, SLURP1, SLX1A, SMAD3, SMAD6, SMARCE1P6, SMCO2, SMIM10L2A, SMIM22, SMIM35, SMIM5,
SMO, SMPDL3B, SMPX, SNAI2, SNCA, SNCAIP, SNCG, SNRPCP3, SNRPCP9, SNRPGP15, SNRPGP4, SNRPN, SNURF, SNX18, SNX18P14, SNX19, SNX25P1, SNX31, SOD3, SORD, SORL1, SOWAHB, SOWAHC, SOWAHD, SOX13,
SOX2, SOX7, SP3P, SP6, SPAG16, SPAG17, SPAM1, SPARCL1, SPATA18, SPATA20, SPATA20P1, SPATA31E1, SPDYE17, SPDYE18, SPINK1, SPINK5, SPINK7, SPINT1, SPINT2, SPMAP2, SPMIP8, SPNS3, SPOCD1, SPOCK3, SPRR1A,
SPRR1B, SPRR3, SPRR4, SPRY3, SPTBN5, SPTSSB, SQOR, SQSTM1, SRC, SRD5A2, SRGAP3, SRMS, SRP68P1, SRP68P3, SRPX, SRPX2, SRRM3, SRSF5, SRY, SSH1, SSH3, SSPN, SST, SSX7, ST13P20,
ST14, ST3GAL1, ST3GAL5, ST6GALNAC1, ST6GALNAC2, STAP2, STARD10, STARD5, STAT6, STEAP3, STK10, STK32A, STON1, STON1-GTF2A1L, STS, STX19, STX3, STXBP2, STYK1, SULT1A4, SULT1C2, SULT1E1, SULT2A1, SUSD4, SV2C,
SVIL2P, SVOPL, SWAP70, SYCE3, SYK, SYNDIG1, SYPL1, SYT10, SYT16, SYT17, SYT2, SYT7, SYT8, SYT9, SYTL1, SYTL4, TAC3, TACC3, TACSTD2, TANC1, TAPBPL, TAS2R2, TAS2R38, TBC1D10A, TBC1D2,
TBC1D2B, TBC1D3B, TBC1D3D, TBC1D3H, TBC1D3K, TBC1D3P5, TBC1D8, TBL1Y, TBX15, TBX2, TBX3, TBX5, TBX6, TC2N, TCEAL9, TCIM, TDH, TDO2, TDRP, TEF, TESK2, TEX29, TFCP2L1, TFEC, TFRC,
TG, TGFA, TH, THBD, THBS2, THEM5, THEM6, THSD1, THSD7A, TIAM1, TIGAR, TIMD4, TIMP3, TINAGL1, TJP2, TJP3, TLCD3A, TLE5, TLK1P1, TLL2, TLR2, TLR3, TLR4, TLR7, TLX2,
TM7SF3, TMBIM1, TMBIM6, TMC1, TMC4, TMC7, TMCC3, TMCO5A, TMEM102, TMEM125, TMEM127, TMEM132A, TMEM134, TMEM138, TMEM139, TMEM154, TMEM163, TMEM171, TMEM178A, TMEM178B, TMEM184A, TMEM184B, TMEM191B, TMEM221, TMEM229A,
TMEM229B, TMEM238, TMEM238L, TMEM265, TMEM270, TMEM37, TMEM40, TMEM45B, TMEM47, TMEM51, TMEM52B, TMEM54, TMEM61, TMEM86A, TMEM87A, TMEM97, TMEM97P1, TMEM9B, TMPRSS11A, TMPRSS11E, TMPRSS13, TMPRSS2, TMPRSS4, TMPRSS7, TMSB4Y,
TMT1A, TMTC2, TNFAIP2, TNFRSF14, TNFRSF21, TNFSF10, TNFSF15, TNIP1, TNK1, TNNI2, TNNT3, TNS4, TOLLIP, TOX3, TP53AIP1, TP53I3, TP63, TP73, TPBG, TPM3P6, TPRXL, TPSP2, TPST2, TRAK1, TRAV13-2,
TRAV18, TRAV19, TRAV30, TRBC2, TRBJ2-2P, TRBV13, TRBV30, TRBV6-9, TREH, TREM1, TREM2, TREX1, TRHDE, TRIM16, TRIM2, TRIM22, TRIM29, TRIM31, TRIM34, TRIM43CP, TRIM5, TRIM63, TRIOBP, TRPC5OS, TRPC6P1,
TRPM4, TRPM6, TRPV3, TRPV4, TRPV5, TRPV6, TSKU, TSPAN1, TSPAN12, TSPAN14, TSPAN15, TSPAN7, TSPAN8, TSPYL5, TSSK1A, TSSK1B, TST, TSTD1, TTC22, TTC23L, TTC39A, TTC4P1, TTC9, TTYH2, TUBA4A,
TUBB1P1, TUBB7P, TUSC3, TWSG1, TXLNGY, TYR, UBA7, UBASH3B, UBD, UBE2FP3, UBE2H, UBE2L6, UCP2, UGDH, UGT1A1, UGT1A10, UGT1A13P, UGT1A2P, UGT1A3, UGT1A4, UGT1A5, UGT1A6, UGT1A7, UGT1A8, UGT1A9,
UGT2B26P, UGT2B28, UGT2B7, UNC5B, UNC93B2, UNGP3, UPF3AP3, UPK1A, UPK1B, UPK2, UPK3A, UPK3B, UPK3BL1, UPK3BP1, UPP1, UQCRHP2, USH1G, USP17L2, USP17L7, USP32P1, USP9Y, USP9YP13, UST, UTY, VAV3,
VAX2, VCX3B, VDR, VEGFA, VEGFC, VEGFD, VGLL1, VIPR1, VN1R21P, VN1R83P, VNN2, VPS13C, VPS18, VSIG2, VTA1P1, VTCN1, VWA2, VWA5A, VWF, WARS1P1, WASH6P, WASL, WDR72, WEE2, WFDC13,
WFDC2, WFDC5, WFS1, WHAMM, WNT10A, WNT4, WNT5A, WNT7A, WNT7B, WSCD2, WTAPP1, XAF1, XCL1, XCR1, XDH, XG, XKR6, XKRX, XYLT1, YWHAEP7, ZACN, ZAR1, ZBED2, ZBED5, ZBTB45P1,
ZBTB45P2, ZBTB7C, ZC3H12A, ZC3H12C, ZCWPW2, ZDHHC13, ZDHHC20, ZDHHC4P1, ZFY, ZFYVE21, ZG16B, ZMYND15, ZNF185, ZNF219, ZNF229, ZNF29P, ZNF319, ZNF320, ZNF321P, ZNF331, ZNF334, ZNF385A, ZNF415, ZNF436, ZNF468,
ZNF488, ZNF502, ZNF552, ZNF561, ZNF702P, ZNF726, ZNF736P9Y, ZNF737, ZNF750, ZNF812P, ZNF816, ZNF816-ZNF321P, ZNF853, ZNF861P, ZNRF2, ZPLD1, ZPR1P1, ZSCAN4
